Organism: Homo sapiens
Source: Harmonizome dataset HMDB Metabolites of Enzymes
Set type: metabolite
Association: protein-metabolite associations by manual literature curation
Measurement: association by literature curation

Genes (34):
APOA1, APOA4, APOA5, APOB, APOC3, APOE, CD36, CEL, CES1, CETP, CPT1A, CPT1B, CPT2, DGAT1, DGAT2, LIPA, LIPC, LIPE, LIPF, LIPG, LPL, MGLL, MOGAT1, MOGAT2, MOGAT3,
MTTP, P4HB, PLB1, PNLIP, PNLIPRP1, PNLIPRP2, PNPLA3, PNPLA4, SLC27A1

Gene list: TG(22:2(13Z,16Z)/18:1(11Z)/18:3(9Z,12Z,15Z))
Link: http://www.hmdb.ca/metabolites/HMDB54434
